ARID3A (Homo sapiens): relations recorded in curated interaction databases

ARID3A interacts with ACTC1 (BioGRID) [PMID 30890647]; AMPD2 (BioGRID) [PMID 35831314]; ANKRD11 (IntAct/BioGRID) [PMID 32296183]; APEX1 (IntAct/BioGRID) [PMID 24981860]; APP (BioGRID) [PMID 21832049]; ARID3B (IntAct/BioGRID) [PMID 24981860, 28514442, 33961781]; ARID3C (IntAct/BioGRID) [PMID 28514442, 33961781]; ATG16L1 (BioGRID) [PMID 30196744]; BCAR1 (BioGRID) [PMID 33001583]; BCOR (IntAct) [PMID 27505670]; BTK (IntAct/BioGRID) [PMID 15203319, 19214191]; CBX8 (IntAct) [PMID 27505670]; CD19 (IntAct) [PMID 19214191]; CELA2A (BioGRID) [PMID 33961781]; CKB (IntAct/BioGRID) [PMID 24981860]; DDX23 (BioGRID) [PMID 34079125]; E2F1 (BioGRID) [PMID 9780002]; E2F2 (BioGRID) [PMID 15017387]; E2F4 (BioGRID) [PMID 15017387]; EEF1D (BioGRID) [PMID 35831314]; EHBP1 (BioGRID) [PMID 33961781]; EIF4ENIF1 (IntAct/BioGRID) [PMID 27173435]; ELAVL1 (BioGRID) [PMID 19322201]; EN1 (IntAct/BioGRID) [PMID 35140242]; ERG (IntAct/BioGRID) [PMID 35140242].
ARID3A interacts with ESR2 (BioGRID) [PMID 29509190]; FAM200C (IntAct/BioGRID) [PMID 28514442, 33961781]; FEV (IntAct/BioGRID) [PMID 35140242]; FHIP1B (IntAct) [PMID 34882091]; FOS (IntAct/BioGRID) [PMID 35140242]; FOXB1 (IntAct/BioGRID) [PMID 25609649]; FOXC1 (BioGRID) [PMID 34551306]; FOXH1 (IntAct/BioGRID) [PMID 25609649]; FOXL1 (IntAct/BioGRID) [PMID 25609649, 35140242]; GATA2 (IntAct/BioGRID) [PMID 35140242]; GATA3 (IntAct/BioGRID) [PMID 35140242]; GOLGA2 (IntAct/BioGRID) [PMID 29568061]; H2BC10 (BioGRID) [PMID 34079125]; H2BC4 (BioGRID) [PMID 34079125]; H2BC6 (BioGRID) [PMID 34079125]; H2BC7 (BioGRID) [PMID 34079125]; H2BC8 (BioGRID) [PMID 34079125]; H3-3A (BioGRID) [PMID 36089195]; H3-3B (BioGRID) [PMID 36089195]; H3C1 (IntAct/BioGRID) [PMID 29568061, 36089195]; H3C10 (IntAct/BioGRID) [PMID 29568061, 36089195]; H3C11 (IntAct/BioGRID) [PMID 29568061, 36089195]; H3C12 (IntAct/BioGRID) [PMID 29568061, 36089195]; H3C2 (IntAct/BioGRID) [PMID 29568061, 36089195]; H3C3 (IntAct/BioGRID) [PMID 29568061, 36089195].
ARID3A interacts with H3C4 (IntAct/BioGRID) [PMID 29568061, 36089195]; H3C6 (IntAct/BioGRID) [PMID 29568061, 36089195]; H3C7 (IntAct/BioGRID) [PMID 29568061, 36089195]; H3C8 (IntAct/BioGRID) [PMID 29568061, 36089195]; HELZ (IntAct/BioGRID) [PMID 27173435]; HERC2 (IntAct/BioGRID) [PMID 28514442, 33961781]; HNF1A (IntAct/BioGRID) [PMID 35140242]; HNF1B (IntAct/BioGRID) [PMID 35140242]; HNF4A (IntAct/BioGRID) [PMID 35140242]; HSPE1 (IntAct/BioGRID) [PMID 24981860]; IGHM (IntAct) [PMID 19214191]; KLF12 (IntAct/BioGRID) [PMID 35140242]; KLF15 (IntAct/BioGRID) [PMID 35140242]; KLF3 (IntAct/BioGRID) [PMID 35140242]; KLF5 (IntAct/BioGRID) [PMID 35140242]; KRT31 (IntAct/BioGRID) [PMID 32296183]; LCN15 (IntAct/BioGRID) [PMID 28514442, 33961781]; LHX1 (IntAct/BioGRID) [PMID 35140242]; LHX2 (IntAct/BioGRID) [PMID 35140242]; LHX3 (IntAct/BioGRID) [PMID 35140242]; LHX4 (IntAct/BioGRID) [PMID 35140242]; LMNA (IntAct/BioGRID) [PMID 29568061]; LUC7L (IntAct/BioGRID) [PMID 24981860]; MAGEB2 (IntAct/BioGRID) [PMID 32296183]; MAGEB4 (IntAct/BioGRID) [PMID 32296183].
ARID3A interacts with MARF1 (IntAct/BioGRID) [PMID 27173435]; MORF4L1 (IntAct/BioGRID) [PMID 32296183]; MORF4L2 (IntAct/BioGRID) [PMID 32296183]; MTAP (IntAct/BioGRID) [PMID 24981860]; MYB (IntAct/BioGRID) [PMID 35140242]; MYOD1 (IntAct/BioGRID) [PMID 35140242]; NANOG (BioGRID) [PMID 26687479]; NFIA (IntAct/BioGRID) [PMID 35140242]; NFIB (IntAct/BioGRID) [PMID 35140242]; NFIC (IntAct/BioGRID) [PMID 35140242]; NFIX (IntAct/BioGRID) [PMID 35140242]; NHLH1 (IntAct/BioGRID) [PMID 35140242]; NISCH (IntAct/BioGRID) [PMID 27173435]; NOTCH2NLA (IntAct/BioGRID) [PMID 25416956]; PAN2 (IntAct/BioGRID) [PMID 27173435]; PARP1 (BioGRID) [PMID 34079125]; PAX6 (IntAct/BioGRID) [PMID 35140242]; PAX7 (IntAct/BioGRID) [PMID 35140242]; PCGF3 (IntAct/BioGRID) [PMID 27173435]; PIAS1 (IntAct) [PMID 19214191]; PML (BioGRID) [PMID 15017387]; POLR1E (BioGRID) [PMID 34079125]; POLR3C (BioGRID) [PMID 35831314]; PTMA (IntAct/BioGRID) [PMID 24981860]; REP15 (IntAct/BioGRID) [PMID 32296183].
ARID3A interacts with RUNX1 (BioGRID) [PMID 28533407]; S100A2 (BioGRID) [PMID 33961781]; SMG7 (BioGRID) [PMID 29395067]; SNRNP200 (BioGRID) [PMID 35831314]; SOWAHA (IntAct/BioGRID) [PMID 27173435]; SOX17 (IntAct/BioGRID) [PMID 35140242]; SOX2 (IntAct/BioGRID) [PMID 23667531, 28794006, 35140242]; SOX9 (IntAct/BioGRID) [PMID 35140242]; SP100 (BioGRID) [PMID 15017387]; SP7 (IntAct/BioGRID) [PMID 35140242]; SRSF1 (IntAct/BioGRID) [PMID 24981860]; SUMO1 (IntAct) [PMID 19214191]; TBX5 (BioGRID) [PMID 35182466]; TBXT (IntAct/BioGRID) [PMID 35140242]; TEAD1 (IntAct/BioGRID) [PMID 35140242]; TERF2IP (BioGRID) [PMID 34079125]; TIMM8A (IntAct/BioGRID) [PMID 32296183]; TIPARP (BioGRID) [PMID 35439318]; TLK2 (IntAct) [PMID 33323470]; TLX1 (IntAct/BioGRID) [PMID 35140242]; TLX2 (IntAct/BioGRID) [PMID 35140242]; TLX3 (IntAct/BioGRID) [PMID 35140242]; TOP3B (BioGRID) [PMID 35748872]; TP53 (BioGRID) [PMID 15017387, 34795231]; TP53BP1 (BioGRID) [PMID 22990118].
ARID3A interacts with TPI1 (IntAct/BioGRID) [PMID 24981860]; TTC32 (IntAct/BioGRID) [PMID 25416956]; UBC (BioGRID) [PMID 21248039]; UBE2E3 (BioGRID) [PMID 15017387]; UBE2I (IntAct) [PMID 19214191]; VSX1 (IntAct/BioGRID) [PMID 35140242]; XPA (IntAct/BioGRID) [PMID 32296183]; ZMYM2 (BioGRID) [PMID 32891193]; ZNF330 (BioGRID) [PMID 34079125]; ZRANB1 (BioGRID) [PMID 35944360].